Human rhinovirus A75 2C (P2-C)
Homo sapiens, Enrichr library Virus-Host PPI P-HIPSTer 2020

Set type: human proteins that interact, or are predicted to interact, with a virus or viral protein
Resource: http://phipster.org/

Genes (25):
- AHCY (adenosylhomocysteinase)
- ATM (ATM serine/threonine kinase)
- BRCA1 (BRCA1 DNA repair associated)
- GRB2 (growth factor receptor bound protein 2)
- PAICS (phosphoribosylaminoimidazole carboxylase and phosphoribosylaminoimidazolesuccinocarboxamide synthase)
- PSMC1 (proteasome 26S subunit, ATPase 1)
- PSMC2 (proteasome 26S subunit, ATPase 2)
- PSMC4 (proteasome 26S subunit, ATPase 4)
- PSMC6 (proteasome 26S subunit, ATPase 6)
- SFN (stratifin)
- SPG7 (SPG7 matrix AAA peptidase subunit, paraplegin)
- SRC (SRC proto-oncogene, non-receptor tyrosine kinase)
- STAT1 (signal transducer and activator of transcription 1)
- STAT3 (signal transducer and activator of transcription 3)
- TAP2 (transporter 2, ATP binding cassette subfamily B member)
- TERF1 (telomeric repeat binding factor 1)
- TERF2 (telomeric repeat binding factor 2)
- TK1 (thymidine kinase 1)
- VCP (valosin containing protein)
- YWHAB (tyrosine 3-monooxygenase/tryptophan 5-monooxygenase activation protein beta)
- YWHAE (tyrosine 3-monooxygenase/tryptophan 5-monooxygenase activation protein epsilon)
- YWHAG (tyrosine 3-monooxygenase/tryptophan 5-monooxygenase activation protein gamma)
- YWHAH (tyrosine 3-monooxygenase/tryptophan 5-monooxygenase activation protein eta)
- YWHAQ (tyrosine 3-monooxygenase/tryptophan 5-monooxygenase activation protein theta)
- YWHAZ (tyrosine 3-monooxygenase/tryptophan 5-monooxygenase activation protein zeta)
